Organism: Danio rerio
Source: ZFIN single-gene phenotypes, by affected structure or process
Aspect: biological process

Genes whose perturbation gives this phenotype (1):
- vsx2 (visual system homeobox 2): (process quality) upo334Tg + MO4-tp53 + MO6-vsx2 ZDB-PUB-150513-12

Phenotype: optic cup formation involved in camera-type eye development
The developmental process pertaining to the initial formation of the optic cup, a two-walled vesicle formed from the optic vesicle.
Identifier: GO:0003408
Parent terms: is a anatomical structure formation involved in morphogenesis; part of optic cup morphogenesis involved in camera-type eye development
